# Airway Obstruction

Organism: Homo sapiens
Source: Enrichr library PhenGenI Association 2021
Set type: genes mapped to variants associated with a trait
Resource: https://www.ncbi.nlm.nih.gov/gap/phegeni

Genes (11):
- CHRNA3 (cholinergic receptor nicotinic alpha 3 subunit)
- CHRNA5 (cholinergic receptor nicotinic alpha 5 subunit)
- CHRNB4 (cholinergic receptor nicotinic beta 4 subunit)
- GLULP5 (glutamate-ammonia ligase pseudogene 5)
- GOT2P1 (GOT2 pseudogene 1)
- HTR4 (5-hydroxytryptamine receptor 4)
- HYKK (hydroxylysine kinase)
- IREB2 (iron responsive element binding protein 2)
- PSMA4 (proteasome 20S subunit alpha 4)
- RPSAP20 (ribosomal protein SA pseudogene 20)
- TBX5 (T-box transcription factor 5)
